Organism: Homo sapiens
Source: miEAA, NPInter mature

microRNAs (9):
- hsa-miR-376c-3p
- hsa-miR-489-3p
- hsa-miR-520e-3p
- hsa-miR-520b-3p
- hsa-miR-218-1-3p
- hsa-miR-384
- hsa-miR-520c-3p
- hsa-miR-520f-3p
- hsa-miR-302d-3p

microRNA set: NONHSAG004840
